Gene set: KMM1
Species: Homo sapiens
Database: Harmonizome dataset DepMap CRISPR Gene Dependency
Description: Plasma Cell Myeloma cell line (Cancer Dependency Map)
Link: https://depmap.org/portal/cell_line/ACH-000889
Set type: cell line
Association: gene-cell line associations by sensitivity of cell line to gene knockdown
Measurement: relative cell proliferation

Genes (624):
TRAF5, PSORS1C2, ATAT1, BTN2A2, PKP2, MSH5, RHOXF2B, TMEM184B, TCF19, AGER, C14orf93, NSUN2, PPP1R18, CLIC1, SIK3, JAGN1, AJUBA, RHOXF2, RXRB, CLBA1, OR10G2, NFKB1, IKZF3, PHF1, FHOD1,
C6orf47, HSPA1L, PPP1R16B, ARHGEF40, RELB, IGF2R, GOLGA7, HLA-DMA, MPIG6B, FBXL18, METTL25B, TRAF6, PRDM1, NRM, MAF, PLEKHM3, HMGXB3, PRR3, TAP1, AKAP10, PDHA1, OR5AU1, TNXB, ZDHHC5, TCF3,
TRIM26, ELL2, PIM2, CRIP2, ZNF592, TMEM132E, SNX27, CCDC61, STX1A, TMEM253, NCOA3, OR2H1, PCDHGA11, DOCK4, KIF26A, DNMBP, RFPL1, CYP3A7, HMG20B, IRS1, OR2J2, PM20D1, CDK10, PSPH, TUBA3E,
RASA4B, SMAD7, BTN2A1, PDZD7, NEU1, LGALS7, NCR3, EEF1A2, GABBR1, RUNX1, OR14J1, TRAPPC6A, FRMD6, ITGA8, MEF2C, SH2D3C, FCGR2A, RBM23, UBALD2, NUDCD1, CEBPE, KCNIP2, NKAPL, ALDH3A1, UBE2J1,
MFAP4, LRWD1, ANG, CSTF2, MED13L, NECTIN4, CHUK, CYP21A2, USP22, LY6G5C, TAB3, TUBB2A, PDP2, AIP, ZNF296, SLC6A13, ZNF281, PDHB, SEMA4G, C2orf80, ZNF155, ATP2C1, ZFAT, ATP6V0A1, ARL5C,
RP9, WDR91, SLC50A1, PSG8, POLL, RPGRIP1, AEBP1, ALG12, BAG6, VAV2, ABCF3, KRT86, IRF4, PCDHGB4, AGPAT1, TMX1, FCGR2B, PCDHGB2, REC8, ZNF764, MORF4L1, OR10G3, OR2J3, R3HDM1, RBBP7,
H4C5, CRYGC, C1QTNF9, FASTKD4, NRAS, DLAT, AKAP14, DGUOK, FHIP2A, SAP25, CARMIL3, TSSK4, CPEB3, CSTPP1, TACO1, HLA-F, COQ3, SMARCC1, FAHD2A, CREG1, TAPBP, H4C9, CMTM5, HFE, AQP10,
IKZF5, NONO, UBE2A, MIEF2, UBE2V2, HIC2, EPB41L2, MICB, C6orf136, MARCHF6, IGFL1, DBNL, SLC44A4, WIZ, TTC23, NMB, SLC1A5, RAB2B, RING1, FAM186A, CYP2A13, LYPLA2, KHDC1, COMMD3, PBX2,
UQCC2, DNAJA2, FCRL5, SERPINB9, HLA-DMB, CR1L, PSG2, MRM3, APOC2, SMPD4, ERN1, MYH7, CRIP1, GSTM5, ZMYM6, FOXRED1, ALG9, NUDT3, ARL8B, HYDIN, DMPK, TRPV5, CBFA2T2, CIART, BLTP3A,
WASHC5, ZEB1, LOXL2, OFD1, CYP4B1, KRT5, PPCDC, GBA1, ATG4B, FCGR3A, SAPCD1, CCDC22, ZNRF3, FKBP9, PLAGL2, CCDC74B, ARHGAP17, NFASC, SLC25A1, SP1, NIT1, WASHC3, PPP1R1B, ANTXRL, UBXN11,
STK11, GPR179, SHMT1, SDHAF1, COQ7, MED16, ELF2, TNFRSF10B, APOM, FLCN, OR11H4, SLC31A1, EPC1, ZNF284, ORM2, ZNF394, CDH3, MLF2, CCDC92, S100A2, MBNL1, BLOC1S5, WHR1, AFF1, USP24,
TPK1, TBC1D9B, NME5, CDH5, FBXO11, OR11H6, LIPT1, IRF2, RDH13, GRSF1, PLAUR, CUBN, BRD9, KRT4, HECTD3, THRA, PET117, ZNF771, SHTN1, RUNDC1, H2BC7, GPATCH2L, CD70, ZNF662, JAG2,
OR2T29, HIGD1A, AGO2, CDRT15, SPMIP4, EVA1C, TOM1L2, DNAAF5, NEUROD2, NDUFAF7, MED23, NUP188, FURIN, RANBP10, ILRUN, SMARCD1, WASHC2C, KLHL12, ADSS1, GPAT2, FASTKD5, POC1A, GPSM3, JPH4, GID4,
SOX30, ADD1, ATP1A3, CLPX, AASDHPPT, TMEM201, MMP28, RASAL2, PRKAG1, KMT2E, C14orf119, MAP3K6, TGFBRAP1, ELOA, LCP2, TRIM28, ACSM6, PAX2, LYSET, UBE2G2, BLOC1S1, GSDME, FOXK1, GMCL1, ATP2B4,
CBFB, SSR2, NCDN, OXSM, AZIN1, HUS1B, PAXIP1, CSF1, NKX2-3, TRIM43, OTOS, CLXN, FAM171A1, ITPR3, MYO1G, TMOD4, TBC1D28, DPH5, IGSF23, TYW2, DOK1, PNMA6A, NDUFV2, VTI1A, ITPRIP,
GSTT2B, CIMAP1D, SLC7A8, SPINK14, HLA-DPB1, NPC1L1, PDZK1, GNL1, OR2B6, CCND3, OLFML2A, MAPK1, AP4S1, SHE, DERL2, SMIM11, UNC45B, TMEM97, TRIT1, TDRD9, SP3, MDC1, GSTM2, ALG3, AP3B1,
DCC, PSMB8, PMM2, ATP1B3, CRYGB, CYP4A11, XCL1, ESPNL, VKORC1L1, HK2, COA6, GNPTAB, ATF6B, KPNA2, CFAP410, GATAD1, CARS2, RFX5, SCO2, BAG5, KRT72, TFB1M, LMO4, SMTN, CNPY4,
ZMYND8, AP3B2, BRPF1, ASPSCR1, UBL4B, CES1, SLAMF1, KCNQ5, SCAF4, MAP3K7, POLG, DDAH2, SMPD3, LKAAEAR1, PHAF1, PRKD2, CCDC142, XBP1, SMUG1, MSMB, TMEM121, PSG6, NDUFA1, F10, RMND1,
DRG2, LGALS9C, MAZ, MED15, PER2, CCDC144A, H2AC8, GPRIN2, LGALS9, COQ6, JADE1, GTPBP8, NPY, TMEM219, MFSD8, TMEM91, CFAP299, SNX22, LAP3, SMARCC2, SFMBT2, PRUNE1, TSHZ2, LGALSL, IFT54,
IHO1, CEP43, GLT6D1, ANP32B, MOG, E2F2, FGL1, ZNF165, PGLS, MRM2, H2AC21, SLC20A1, SLC39A14, TRPM2, CDCA3, SIRT7, NT5E, SPATS2L, PITRM1, DPCD, NFU1, FLRT1, CBARP, CD52, CHMP4A,
YBEY, FOXA3, SPMIP8, CXCL17, PSMB11, TADA2B, DHX30, PGPEP1L, APRT, ECSIT, VPS9D1, ACAD9, DNAJB6, PPP4R3B, HIGD2A, S100A12, H2BC3, FBXO46, OSBPL11, UBE2D4, TRAF2, COMMD8, MKLN1, SUPT7L, PPIH,
NPM3, SLC35A4, UFSP2, SUMO1, CLPP, IKBKG, ZG16, HLA-DRB1, MZF1, H1-3, PDE8A, HNRNPA2B1, PDE12, GNPTG, CDSN, UNC5A, DLEU7, MXD4, FNIP1, MAF1, PIANP, KDM5C, ARID3A, RNF122, PGM3,
NPEPPS, RTN4IP1, SDHA, TNF, FAHD2B, CDC42BPG, GOT1, TNS1, BRIP1, PPP1R13L, TLE2, TEDC1, ABHD11, CKLF, PNMT, COA3, GLMP, ITGAD, MEN1, NDUFAF3, RAB11FIP2, SGPP1, CNOT12, PROB1, CPNE7,
RTP5, UBE2G1, SH3RF2, COA1, OR4D5, SARDH, MPC1, APBA3, ZMYND11, EMC9, NDUFC1, TRIR, TAF5L, SLC47A2, CREBL2, GDF3, TMEM208, ANKRD46, HLA-E, KRT33A, IER5L, ARID1A, OGDHL, CD48, LGALS9B,
ZNF384, EML2, TAP2, OOEP, MTG1, IGF1R, CARM1, STK36, ASF1A, PUS3, NIPBL, OR4N5, ITM2C, HPS1, RHOXF1, ATXN2L, USP14, H2AC11, SLC16A1, AGAP2, ARMCX6, DPH6, NUPR2, APOC1
